cardiolipin synthase (CMP-forming) activity
Gallus gallus, Gene Ontology annotations

Catalysis of the reaction: a CDP-1,2-diacyl-sn-glycerol + a 1,2-diacyl-sn-glycero-3-phospho-(1'-sn-glycerol) = a cardiolipin + CMP + H+.

Identifier: GO:0043337
Synonyms: CDP-diacylglycerol-phosphatidylglycerol phosphatidyltransferase activity
Parent terms: is a phosphatidyltransferase activity
Aspect: molecular function
Evidence codes: IBA biological aspect of ancestor; IEA electronic annotation

Genes annotated directly (2):
- LOC100859906 (CDP-diacylglycerol--serine O-phosphatidyltransferase-like): enables, IEA
- CRLS1 (cardiolipin synthase 1): enables, IEA; IBA
